# PD227939

Organism: Homo sapiens
Source: Probes & Drugs

Targets (8):
- LMNA (lamin A/C): biochemical pActivity 5.2
- FTL (ferritin light chain): biochemical pActivity 5.35
- MEN1 (menin 1): biochemical pActivity 5.05
- ALDH1A1 (aldehyde dehydrogenase 1 family member A1): biochemical pActivity 4.55
- HPGD (15-hydroxyprostaglandin dehydrogenase): biochemical pActivity 4.45
- KMT2A (lysine methyltransferase 2A): biochemical pActivity 5.05
- RORC (RAR related orphan receptor C): biochemical pActivity 5.75
- MAPT (microtubule associated protein tau): biochemical pActivity 4.4
